Elevated urinary gamma-glutamylcysteine level
Homo sapiens, Human Phenotype Ontology gene annotations

The amount of gamma-glutamylcysteine in the urine, normalized for urine concentration, is above the upper limit of normal.

Identifier: HP:6000834
Parent terms: is a Increased urinary non-proteinogenic amino acid level

Genes with this phenotype in their diseases (1):
- GCLC (glutamate-cysteine ligase catalytic subunit): gamma-glutamylcysteine synthetase deficiency (OMIM:230450)
